Organism: Arabidopsis thaliana
Source: AGRIS AtRegNet

Confirmed direct targets, activated, PMID 26872838 (1):
AT4G29461

Transcription factor: AT3G13040
